Organism: Homo sapiens
Source: miEAA, miRBase Seed family mature

microRNAs (1):
hsa-miR-4652-5p

microRNA set: GGGGACU
